# pyrimidine deoxyribonucleotide catabolic process

Organism: Canis lupus familiaris
Source: Gene Ontology annotations
Aspect: biological process
Evidence codes: IBA biological aspect of ancestor; IEA electronic annotation

The chemical reactions and pathways resulting in the breakdown of a pyrimidine deoxyribonucleotide, a compound consisting of nucleoside (a pyrimidine base linked to a deoxyribose sugar) esterified with a phosphate group at either the 3' or 5'-hydroxyl group of the sugar.

Genes annotated directly (2):
- NT5C (5', 3'-nucleotidase, cytosolic): involved in, IBA; IEA
- NT5M (5',3'-nucleotidase, mitochondrial): involved in, IEA

Further genes annotated to more specific terms (5):
DUT, A0A8I3RXP1, DCTPP1, DPYS, A0A8I3PG32

Identifier: GO:0009223
Synonyms: pyrimidine deoxyribonucleotide breakdown; pyrimidine deoxyribonucleotide catabolism; pyrimidine deoxyribonucleotide degradation
Parent terms: is a pyrimidine nucleotide catabolic process; is a pyrimidine deoxyribonucleotide metabolic process; is a deoxyribose phosphate catabolic process
Child terms with annotated genes: dCMP catabolic process (2); dCTP catabolic process (3); dTMP catabolic process (1); dUMP catabolic process (2); dUTP catabolic process (1)
